# Thromboembolism

Organism: Mus musculus
Source: Rat Genome Database disease ontology annotations
Evidence codes: IMP mutant phenotype; ISO sequence orthology

Obstruction of a blood vessel (embolism) by a blood clot (THROMBUS) in the blood stream.

Genes annotated directly (20):
- Gsn (gelsolin): ameliorates, ISO PMID:31002695
- Mertk (MER proto-oncogene tyrosine kinase): ISO from CTD PMID:17047157
- Plau (plasminogen activator, urokinase): ISO from CTD PMID:3718210
- Jak2 (Janus kinase 2): ISO from CTD PMID:19636672
- F12 (coagulation factor XII (Hageman factor)): IMP PMID:16009717; ISO from CTD PMID:16009717; ISO PMID:16009717
- Pros1 (protein S (alpha)): ISO from ClinVar PMID:25741868; ISO from CTD PMID:8052960
- Gas6 (growth arrest specific 6): ISO from CTD PMID:16564713
- Proc (protein C): ISO PMID:12067914; ISO from ClinVar PMID:1868249; ISO from CTD PMID:8052960
- Plat (plasminogen activator, tissue): ISO from CTD PMID:8451030
- Gp1bb (glycoprotein Ib, beta polypeptide): IMP PMID:17095718
- F2 (coagulation factor II): ISO PMID:11471205; ISO from CTD PMID:14693181; ISO PMID:15049384; 1 more
- F8 (coagulation factor VIII): ISO PMID:15634269
- F7 (coagulation factor VII): ISO from CTD PMID:20172985
- F5 (coagulation factor V): ISO PMID:11471205; ISO from CTD PMID:14693181; ISO from ClinVar PMID:19486170; 1 more
- Proz (protein Z, vitamin K-dependent plasma glycoprotein): ISO PMID:12297123; ISO PMID:12970515
- Fgg (fibrinogen gamma chain): ISO from ClinVar PMID:25741868
- Cpb2 (carboxypeptidase B2): ISO PMID:14739223
- Nos3 (nitric oxide synthase 3, endothelial cell): susceptibility, ISO PMID:10531147
- Thbd (thrombomodulin): treatment, ISO PMID:24098750
- F3 (coagulation factor III, tissue factor): ISO PMID:24402608

Further genes annotated to more specific terms (34):
Vwf Fga Kif11 Fto mt-Rnr1 Fbn2 Tnf Kl Selp Gp6 Kng1 Tfpi Itgb3 Tlr2 mt-Nd4 Hmox1 Gpx3 Zfpm2 Ace Serpind1 Serpinc1 B3gat2 Habp2 Cd46 F9
mt-Co3 Itga2b Abo Serpine1 Ltc4s Stxbp2 Mthfr Klkb1 Kng2

Identifier: DOID:9003121
Synonyms: Thromboembolisms
Parent terms: is a Embolism and Thrombosis
Child terms with annotated genes: Venous Thromboembolism (29); Intracranial Embolism and Thrombosis (24)
